Organism: Homo sapiens
Source: miEAA, HMDD precursor

microRNAs (2):
hsa-mir-31, hsa-mir-106a

microRNA set: Early-Stage Colon Carcinoma
